urinary schistosomiasis
Danio rerio, Alliance of Genome Resources disease annotations

A schistosomiasis that involves parasitic infection of the urinary tract caused by a digenetic trematode Schistosoma haematobium causing cystitis, ureteritis, fibrosis of the bladder and haematuria, which can progress to bladder cancer.

Identifier: DOID:1394
Synonyms: bladder schistosomiasis; cystitis with bilharziasis; schistosoma haematobium; schistosoma hematobium infection; Schistosoma hematobium infectious disease; schistosomiasis due to schistosoma haematobium
Parent terms: is a urinary tract infection; is a schistosomiasis; is a bladder disease
Evidence codes: IEA electronic annotation

Associated genes (7):
- cd28 (CD28 molecule): implicated via orthology, IEA based on CTLA4 (Hsa)
- mhc1laa (major histocompatibility complex class I LAA): marker via orthology, IEA based on CD1D (Hsa)
- mhc1lba (major histocompatibility complex class I LBA): marker via orthology, IEA based on CD1D (Hsa)
- mhc1lca (major histocompatibility complex class I LCA): marker via orthology, IEA based on CD1D (Hsa)
- mhc1lea (major histocompatibility complex class I LEA): marker via orthology, IEA based on CD1D (Hsa)
- mhc1lfa (major histocompatibility complex class I LFA): marker via orthology, IEA based on CD1D (Hsa)
- stat6 (signal transducer and activator of transcription 6, interleukin-4 induced): implicated via orthology, IEA based on STAT6 (Hsa)
